# lipoate biosynthetic process

Organism: Sus scrofa
Source: Gene Ontology annotations
Aspect: biological process
Evidence codes: IBA biological aspect of ancestor; IEA electronic annotation

The chemical reactions and pathways resulting in the formation of lipoate, 1,2-dithiolane-3-pentanoate, the anion derived from lipoic acid.

Genes annotated directly (1):
- LIAS (lipoic acid synthetase): involved in, IEA; IBA

Identifier: GO:0009107
Synonyms: lipoate anabolism; lipoate biosynthesis; lipoate formation; lipoate synthesis; lipoic acid anabolism; lipoic acid biosynthesis
Parent terms: is a fatty acid biosynthetic process; is a lipoate metabolic process; is a sulfur compound biosynthetic process
